# DCTN1-AS1

Organism: Homo sapiens
Source: miEAA, NPInter mature

microRNAs (9):
- hsa-miR-362-5p
- hsa-miR-613
- hsa-miR-324-3p
- hsa-miR-204-3p
- hsa-miR-154-3p
- hsa-miR-138-2-3p
- hsa-miR-188-3p
- hsa-miR-211-3p
- hsa-miR-6866-3p
